Gene list: TAF7
Species: Homo sapiens
Database: Enrichr library Transcription Factor PPIs
Set type: proteins that physically interact with the named protein or belong to its complex

Genes (50):
- SETD7 (SET domain containing 7, histone lysine methyltransferase)
- TAF6 (TATA-box binding protein associated factor 6)
- PHB2 (prohibitin 2)
- VDR (vitamin D receptor)
- TAF9B (TATA-box binding protein associated factor 9b)
- TRRAP (transformation/transcription domain associated protein)
- TAF9 (TATA-box binding protein associated factor 9)
- CCNT1 (cyclin T1)
- TAF1 (TATA-box binding protein associated factor 1)
- TRIM24 (tripartite motif containing 24)
- YWHAE (tyrosine 3-monooxygenase/tryptophan 5-monooxygenase activation protein epsilon)
- TTI1 (TELO2 interacting protein 1)
- SDC1 (syndecan 1)
- MAP1LC3B (microtubule associated protein 1 light chain 3 beta)
- LEO1 (LEO1 component of Paf1/RNA polymerase II complex)
- UBC (ubiquitin C)
- TAF4 (TATA-box binding protein associated factor 4)
- CHL1 (cell adhesion molecule L1 like)
- THRA (thyroid hormone receptor alpha)
- TAF12 (TATA-box binding protein associated factor 12)
- TAF10 (TATA-box binding protein associated factor 10)
- TAF11 (TATA-box binding protein associated factor 11)
- TAF3 (TATA-box binding protein associated factor 3)
- TRIM22 (tripartite motif containing 22)
- MED26 (mediator complex subunit 26)
- CPSF1 (cleavage and polyadenylation specific factor 1)
- CASK (calcium/calmodulin dependent serine protein kinase)
- AHR (aryl hydrocarbon receptor)
- CSNK2A1 (casein kinase 2 alpha 1)
- TAF15 (TATA-box binding protein associated factor 15)
- GATA1 (GATA binding protein 1)
- ZSCAN1 (zinc finger and SCAN domain containing 1)
- ERCC1 (ERCC excision repair 1, endonuclease non-catalytic subunit)
- MED4 (mediator complex subunit 4)
- NDC1 (NDC1 transmembrane nucleoporin)
- TAF5 (TATA-box binding protein associated factor 5)
- IKBKG (inhibitor of nuclear factor kappa B kinase regulatory subunit gamma)
- VPS53 (VPS53 subunit of GARP complex)
- TAF13 (TATA-box binding protein associated factor 13)
- TBP (TATA-box binding protein)
- TAF2 (TATA-box binding protein associated factor 2)
- HSF1 (heat shock transcription factor 1)
- CDK7 (cyclin dependent kinase 7)
- H3-4 (H3.4 histone, cluster member)
- RBM6 (RNA binding motif protein 6)
- WDR5 (WD repeat domain 5)
- FAU (FAU ubiquitin like and ribosomal protein S30 fusion)
- CDK9 (cyclin dependent kinase 9)
- CDC73 (cell division cycle 73)
- NAB2 (NGFI-A binding protein 2)
